# hyperuricemic nephropathy, familial juvenile type 4

Organism: Homo sapiens
Source: GenCC gene-disease validity submissions

Genes (1):
- SEC61A1 (SEC61 translocon subunit alpha 1): moderate (autosomal dominant, Ambry Genetics); strong (autosomal dominant, Labcorp Genetics (formerly Invitae)) PMID:19934005 PMID:27392076; strong (autosomal dominant, PanelApp Australia) PMID:27392076 PMID:28782633; limited (autosomal dominant, G2P)

Identifier: MONDO:0014891
